Gene list: Prostate_gland (part 3 of 6)
Species: Homo sapiens
Database: Enrichr library Jensen TISSUES
Set type: genes or proteins expressed in a tissue or cell type
Resource: http://tissues.jensenlab.org/

Genes, continued:
ESAM, ZFTRAF1, TMEM106A, B3GNT9, CAMK2N1, CD74, CEMP1, KREMEN1, CBL, LINC02898, ZSCAN31, GPD1, CALM2, SENP8, PIP4K2B, NHERF4, PACRGL, PLD3, LIMD1, FBXO40, AVPI1, FRS2, LYL1, HLA-B, CDC14B,
FMO3, IRF3, TYMS, RNASEK-C17orf49, SLC7A4, MOK, TMEM74, SLTM, MT-CYB, NOMO1, IL5RA, GLI1, KCNA5, CEP89, RXYLT1, CEP120, ANXA9, LHCGR, RGL1, TNFSF15, FAM131A, FIBCD1, ELMOD2, FRMD4A, ZNF202,
ELF2, BCL2L2, CCDC77, ELMOD1, GDA, ATP5F1C, CEL, POLDIP3, COPG2, EFNA2, RNLS, HMGB1, C19orf53, SATB1, MPEG1, ZNF160, PIGW, COX6B1, CIB2, SOWAHC, LRRC36, KIF18A, AKAP6, SRSF9, P2RY1,
KLK5, CES5A, DDOST, NUP50, C22orf23, DIP2A, PLEKHA4, SDHC, KRAS, CDC5L, SUGT1, FTL, NTAQ1, SRGAP1, C4A, UQCC2, ARID1A, CHST8, GTF3C5, CCDC183, NANS, COX14, SLC13A5, GPT, ARTN,
KRT80, ICAM5, TYK2, OLFM4, A4D104, ZNF175, TMEM165, TRIT1, GDPD2, TTC16, ITGAE, RBM27, NSUN7, ZNF449, FGF5, KLRG1, TMEM176A, KRT6B, MOB3A, PTCH2, SELENOO, SEC11C, PWWP2B, GPR152, PAFAH1B3,
ZNF132, EDDM3B, MMP11, LYVE1, SEBOX, MUC20, CP, SPATA18, PRPF8, TPST1, HECTD3, PLPP3, INTU, RAB27B, ST18, IER5, SYT15, DSC2, TRMT1, EFEMP2, TFEB, LGALS9, HK3, DCUN1D3, RGPD4,
KATNBL1, HPSE2, KCNK10, PSMA7, CMC1, NEK8, GLRX, DDA1, HP, MINAR2, CIAO3, EGFR, ANAPC1, ARL8A, FGL1, ARFGEF1, WDR48, RNF166, CREB3L3, SNX24, CERKL, GALNT10, AP3B2, CREB1, TRNAU1AP,
XAGE5, RPS11, TMEM70, NCOA2, SLITRK5, WDR49, CKB, GTPBP1, OR52E2, METAP2, ASB5, ABCE1, L1TD1, CARD16, KSR1, RPS3A, PRMT2, CBX3, GLG1, TAC1, PIP5K1A, MRPL14, ATP5MJ, ARHGEF19, CD1B,
MYH7B, FMC1, ZNF788P, HSF1, BCO2, SYNM, AGPS, FLJ22184, FNIP2, CYP2A7, TMEM9, ZFP62, LAMC3, TAMALIN, LRRC37A3, PPP1R7, KATNAL1, ABCB5, SARAF, SCAI, SNUPN, LMOD1, SCIMP, CPSF6, RNF148,
CTSL, SERPINB4, SPI1, TSHZ1, CAPG, P2RY2, RPE, ALPK1, NUS1, ENPP3, BPY2, SYDE2, FKBP7, ZNF214, ZFYVE26, CPA6, DHX40, ZFPM1, CHRNB3, IFI27L1, HK1, TRDMT1, RXRA, PPP3CC, LRRC26,
RALGAPB, NDUFB10, VBP1, COL5A3, CAT, CPSF1, SIX1, GGACT, OR14K1, TRIM41, EVL, NUP42, FKBP1C, SUSD1, ZNF304, ZNF778, GPX8, PLAU, PHC2, MIB2, DSC1, ALPL, GABBR1, D3DNK7, LZTS2,
CDH4, RB1CC1, ZNF583, NOL7, ZCCHC9, SCTR, C2CD2, MT2A, SEMA4C, PLPP6, AIM2, JRKL, TM2D2, ATRAID, RPL26, PHGR1, BRD4, TMEM131L, ADCY4, NEK6, RPRD1A, GDAP2, CITED2, CCT5, SH3RF3,
NXF5, OLA1, ATP2B4, TRIM21, ZNF608, VPS13D, ALKBH4, KMT2D, ZNF33B, SPNS2, ITSN1, BID, TNC, ARHGAP35, P3H2, MPG, CALHM1, UBE2T, RASGRF1, STAT5B, MCL1, TENT5B, TPT1, PSEN1, TP53BP1,
PRDM5, BASP1, F5, PPM1E, MLKL, CASP7, PIM1, MOSPD2, HSPA1A, SRL, MITF, MAP2K2, GOLGA6A, SETD1B, TFPI2, CASP3, SERPINH1, NPY5R, GZMK, RASL11B, TRAF3, I3L0F6, STC1, RAMP3, PGA3,
MROH2B, ERBB3, TTC39C, MS4A4A, TNFSF12, CARS2, CXCR5, ZNF239, RIPOR1, ZNF599, KRT39, TMEM86A, RAP2C, APAF1, SCFD2, ZNF140, SRRD, PRAM1, USP4, EGLN1, TMED8, WDR11, TMT1A, STAT1, KITLG,
ANGPTL4, MGAT5, RAB20, PFKM, TMEM216, DEPDC4, ARMC8, CNNM4, RTTN, ALDH1A1, EIF2B3, CPA4, DNPH1, OCIAD1, NMI, TPK1, UTP6, CENPQ, LTBP1, CYBRD1, GPRIN3, TLNRD1, CYSLTR1, SOX7, SCAMP3,
HINT3, SIRPA, PTPRF, FAM25G, SLC25A14, CALHM5, HACL1, CHMP1A, CHAC2, TAAR1, SP6, NDUFAF5, NDUFA9, FADS1, MARCHF7, CHRD, RAB32, GTF2F2, CYP4F12, GPRASP1, GFPT2, CNOT12, COL8A2, WDR54, TMEM8B,
SLC25A11, FBXL18, RBBP6, ERICH4, FOXF1, PYGB, DUSP16, SNRPE, CRISPLD1, RGS17, CCDC17, AVPR1A, LIPT2, YK004, PDLIM1, AMBRA1, DMAC2, NUDT2, FOXN3, GLI2, HAGH, CFHR4, DPYD, MRPL32, ACTG2,
MSTO1, GPR3, RRAS2, PLD5, KCNA6, MAGED2, BBS7, LINC02694, BIRC2, TFB2M, CLPX, GNPDA1, MYCBPAP, CACNA1D, NEURL4, ZRSR2P1, ARPP21, AP1G1, NRIP2, C18orf63, PIGM, LDHD, BSG, CD276, MYOM2,
ERMP1, CYP2R1, TIGD7, PEX19, TIMM9, ATP5F1B, TRIM4, CRAMP1, FBXO10, COA6, CXCR4, MTPN, DPY19L2, COMMD7, EXOSC9, ATP6V1E1, PFN3, TENM1, TEKT4, METTL14, SMPD2, SERPINA1, BOLA2, SLC6A15, TFRC,
SHMT2, ANKRD1, TUBGCP4, SERTAD1, ZBTB20, TACC3, SFT2D3, CFTR, PFKFB3, AGR2, TMEM54, ZFAND4, EXOSC5, NFYC, ELP5, CCDC9, VSX2, INPP5E, DLG3, KCNH4, AP3M2, NSRP1, BUD23, KAT6A, MAK,
SH3KBP1, ASIC4, RSBN1L, FAM114A2, NTAN1, MAP4K3, TULP3, CREB3, CASP4, CEBPD, PRKCZ, DEPDC5, GUK1, IDUA, HSCB, SEC16A, DKK3, HSBP1L1, BICD1, HMGA1, TNFRSF14, PSPH, REXO4, RIPOR2, IFT27,
TUFM, LARP6, F12, USP17L2, KRT20, ZSCAN2, CYP19A1, DGKQ, OGN, SPC25, INMT, HAVCR2, OPN4, MINDY1, SEPTIN12, LGALS3, SLC2A13, C8orf33, FIZ1, DNAJC16, STAC, UTP14A, CNN1, CDK5RAP3, EDEM3,
OXSM, MS4A5, MASP2, PNP, SACK1E, ACTL6A, ANXA4, CNOT3, PTPRZ1, CDIP1, VIPR2, IGFLR1, MAPK4, WARS2, MAPKAPK3, ALOX15B, THSD1, CRACR2B, ELF5, SET, AARS1, H3-5, NOTCH2NLA, PARD6G, NPIPA3,
PREB, PLA1A, CCDC127, BCAP31, WSCD1, WDR93, SLC25A2, GPN2, CD320, SLC2A4, ANKHD1, ARHGEF17, HSP90AB1, PCDHB6, KCNJ5-AS1, TTC39B, KCNIP4, RAB2A, HDAC11, SLC4A8, CFD, FAM180B, PRDM2, NDUFAB1, KCNA10,
COMMD8, HSDL1, ZMAT2, CRACR2A, FAM169BP, POLE4, ITPA, IFT25, CLBA1, ZFX, PRPSAP1, PRCC, SCARF2, TMEM63C, TWIST2, PIK3CA, ACSM3, EFCAB13, AKAP7, SLC25A10, COL20A1, GNAQ, PPP1R14C, INTS14, CXCL6,
TAMM41, ZNF575, CD3E, SNRPB2, SULT1A4, SPTLC2, TEX15, LASP1, MRPL37, MRPL43, TEPSIN, NRROS, ASH2L, PTP4A2, SIRAL1, LRRC10, ZNF546, CHRM4, IQSEC1, PPP4C, ZSCAN16, DCLK2, RYBP, ZNF256, HEATR6,
GBP4, MT1H, TLCD2, PKP1, ARLN, SLC50A1, H2AC16, ANKRD33B, FHIP2B, HILPDA, PRELP, MTREX, FBXL5, BTK, CCDC171, XRCC1, IFIT2, NRIP1, SPG11, LOC728741, LY6D, OR13D1, TYW2, CPEB1, SIGLEC10,
AGAP5, TCF3, REPS1, TEAD4, UBALD1, C1orf94, SCD5, DAPL1, TOLLIP, C1QTNF2, MUTYH, SOS2, BIRC7, HARS2, SLC18A2, WDR6, HERC6, WTAP, COPRS, WRAP53, ZNF337, GGT6, TTBK2, HLX, NAAA,
AKIRIN1, Q9H3B6, COMMD5, ADAM20, LRRN4, TMEM60, H2BC4, RTL5, CX3CL1, NDUFB2, WRAP73, NAT16, CD163L1, LAD1, UNC13D, FOLR3, IGSF10, EME1, MYL10, HRG, ST6GALNAC5, SPAG8, QPCT, APRT, NOMO2,
IMMP1L, ACAP2, NUTF2, MTHFD1, RPP25, PCDHB4, E7ENX8, APOC2, SPOUT1, DQX1, ADD2, FBXO33, USP19, PDIA6, RNF135, LGI1, SPX, NECAP2, FAM149B1, ZRANB2, CHTF18, ZNF14, C11orf52, CD2AP, SPTSSA,
DHRS7B, DRD2, CCT7, ZNF513, F13B, ARHGEF12, SPTY2D1, PDCD11, COX15, DIPK2A, DEGS1, DNAL4, SIL1, TSC22D1, NBPF14, CASC3, NDUFS7, HPN, NOVA1, MAPKAPK2, MVD, FAM110B, FOXI1, MRPS26, BPTF,
H2BC10, CYP4X1, MFAP1, MCOLN3, CYB561, IGSF23, IFI35, CZIB, WNT5A, FNBP1L, HERC1, PSME2, DRD4, GPATCH3, MRPS21, SLA, DOCK7, KCNB1, CCL14, DPYSL2, RPL7L1, RPL21, TRIM50, GCSH, GPM6A,
SLFN12, COXFA4L2, BPIFB3, ALLC, MLLT11, CBY1, RALY, RALB, SMPD1, PGPEP1L, FAF1, DNAH14, ADCK1, RPL10A, NUDT9, EDEM1, NKX2-8, SHTN1, XPO7, CEP70, PLGRKT, MMP10, CDKN2A, FAM156A, H4C6,
GRHL1, PPP3CA, PAOX, FAM107A, LEFTY2, MNS1, DDX3Y, PSMC5, DHX58, PTPRK, SLC60A2, KCNF1, PPP1R1C, CES4A, CD200, TMC4, PALS2, IL6R, CYP2B6, BHLHE40, LRRC2, OR5V1, JUND, USP20, MICOS10,
KCNN3, CPB2, PARP10, LRRN1, USP38, GPX6, GPX7, WNK2, PASD1, CNMD, SIGLEC9, SCPEP1, ZNF418, ORC1, LOC101060360, PGF, S1PR3, CBX8, CUX1, ARSJ, KLHL42, SLC25A36, MAST2, PSPC1, IER5L,
BPIFA1, TAF8, MME, PPME1, GSDMD, ARHGAP32, HAUS3, OR4K1, PER3, OR51E2, F11, TM2D1, TMEM161A, WASF1, FGF2, HNRNPAB, ILF3, RAB13, PCGF2, CERS2, IMPDH2, PLAAT5, LIN52, TECRL, CEPT1,
AIRE, CX3CR1, PILRA, GAR1, GBP5, BDKRB2, SMCR8, CEP170B, NLRC4, TGIF2LY, RRAD, NDFIP1, SAE1, KRTAP8-1, FLRT3, MTAP, RPS4Y1, AASDHPPT, PSENEN, ANKRD20A4P, NLRP4, RIPK4, C3orf18, ELAVL4, GATD1,
SHISA8, MIS18BP1, FOXA1, ACAN, CUX2, TCP10L, GSAP, RPL8, NUDT19, HOMEZ, MERTK, CDK12, FBLN7, PCM1, C15orf61, ADAMTSL2, DZIP3, KRT76, CTDSPL2, PEX11A, CAPS2, PRSS38, ATF2, UBR7, PDCD1LG2,
LDHB, ORC3, PTK7, PSMC4, ZFC3H1, TMEM50A, IDH2, USH1G, ZNF569, SLC38A5, DMRTA1, CD82, MECP2, LDLRAD4, TUBE1, LRIF1, TMEM41A, RAB11FIP1, PSMC2, ELOA3BP, PPP1R14D, VPS39, YY2, RIMKLB, LHX6,
MARCKS, PI4KB, CDK7, UBA7, STX17, PNPLA2, EXOSC8, PIK3IP1, EIF3G, CBS, RIPPLY2, SLX4, MBNL2, NOL3, OTUD4, BSND, KCNV2, ZMYM2, CGB3, KLF4, DST, EMC7, ATP2C1, PRMT7, SUPV3L1,
TTYH3, ZSCAN5C, OGA, RALGPS2, GNL3L, ANXA6, PSAT1, PPP1CB, PSMB7, ANKRD34B, ZAR1L, COX5B, AK2, RIPK2, MED25, PRR35, EPC2, GAREM1, PWWP2A, SACS, SLFN12L, FN3KRP, SKIC2, AACS, SEMA3G,
KAT2A, DMRTC2, ASIC2, SLPI, LOC100131514, TMCC1, EFCAB8, NEMF, VWF, ANAPC2, CCL18, EEF1A2, RPGRIP1, TMEM78, DGCR6, XBP1, SART3, DRC5, PRPF3, KANSL1, CENPP, MBOAT7, KRT36, OR8K1, FAM186B,
SH3RF2, PRTFDC1, TOB2, GALNT7, RBP4, UBIAD1, PDZD4, STK3, CLN3, HNF4G, MYOZ1, MYH14, CERCAM, NATD1, INIP, TPBG, OXNAD1, GOSR1, RPL41, OLIG3, DFFA, COPZ2, TGM1, PITRM1, ZNF417,
GBP3, SIRT4, PTGR2, BRWD3, HPRT1, AL583828, BRF2, NEBL, FAM162B, ZBTB46, HLA-F, ABRA, MED9, NUP160, UNC45A, SNRNP40, ME2, PLOD3, PRPF40B, CLDN8, ZNF2, CLEC10A, SELENBP1, LLGL1, GSTT2,
DEFB114, NPIPA1, COL22A1, CPT1C, HBE1, GOLPH3L, NEDD9, KEAP1, ANKRD11, AKAP8L, SNN, AKR1E2, VWA1, MTMR10, ADAM9, SFXN1, LMNB1, POMZP3, PITPNM3, TIGD6, GGCX, POTEB, MIEF2, TNFRSF6B, ZNF518B,
THAP6, HAUS8, TADA2A, SLC11A2, CSTA, DDX60, FAM184B, PCDH10, DDO, LPIN1, NAGK, ZNF844, HDHD3, CETN1, SIPA1, IFIT3, ITFG1, NWD1, BRMS1L, GAPDH, ABHD6, CNIH3, FAHD2B, RLN2, TCAF1,
CFLAR, MEDAG, ABTB3, H2AZ2, TMEM232, CDH6, MBOAT2, HAPLN4, HINT1, CFL2, SMN2, LARP7, RIMS2, KRT77, FIBP, MIEF1, ZNF280B, GALR2, RPRD1B, AIMP2, UNC119B, KIFAP3, NGRN, RIT2, NMD3,
ATP6V1C2, HLA-A, TRIM11, ATP6V1C1, FERMT1, ITSN2, ABCC4, PDZD11, BICRAL, RGL2, TLN1, GSDMA, COQ10A, TRAF7, PFKFB2, H2AC6, LOC101060440, MTRR, MAP2K4, RPL22, SLC25A17, NXN, VNN3P, SORCS3, MYL9,
CYC1, BEAN1, EVX1, FLOT2, ZW10, C1orf53, WASF2, NME4, C4orf36, PTCH1, JAKMIP1, ZNF616, MISO1, MTRFR, CYP4Z1, VWA5B1, ELOVL1, HEY2, Q8NAX6, IGF1R, LRTM1, DCAF13, NOP56, GIN1, STK10,
UAP1, GGNBP2, SURF2, TXNL4A, CD79B, DPY19L3, SDF4, TPRXL, UTY, CHMP6, MAPRE3, SLC22A25, DENND5B, GPR63, SCARF1, FOXP2, SEMA5B, EHMT2, BPNT2, PTPRS, HMOX2, H7C1X1, EDEM2, MAOA, COL25A1,
NUSAP1, TRIM43, MAGEB17, TBL1XR1, ATAD1, MRGBP, CABYR, TYRO3, ZNF329, PPP1R18, COXFA4L3, TMPRSS7, ADAM19, Q6ZVU4, SCD, CLEC4M, ATP5MK, RMND1, RERG, HPGDS, SHISA6, MSH4, ZNF704, SRSF5, RAB26,
FOS, TAF1D, PRCP, PRG2, CCND1, KMT5C, ARHGEF25, RIF1, OSGIN2, GATA3, KRT7, MDGA1, SPATA6L, CYB561D1, VSTM2L, BCAS1, SRSF2, GNRH2, RNF44, PPP2R2B, CYP2D6, HAO2, TTC22, SIAH1, GALNTL6,
EXOSC7, KLK3, HTR1D, RWDD1, SLC36A1, TNIP2, TFAP2B, TBC1D10A, LIAS, NAT1, MRPS2, GYS2, ZNF37A, DDX20, NPPC, H4C15, MRPL19, IRF5, DRC11, NRG4, SAYSD1, NRP1, SPON2, TRAF3IP3, LY75-CD302,
CDH20, KLF8, JADE2, AGFG1, CASKIN2, A1BG, GDF10, MTHFD2L, PPP1R14A, TRH, POTEC, CHP1, MATR3, OSBPL11, PLCXD1, TP53I3, ACVRL1, IFT81, CUTC, ABL2, BAZ2A, HIF1A, CPE, H4C8, PLVAP,
SLC37A3, OR2AE1, LRRFIP1, EDIL3, MAB21L3, SBF2, C2orf72, ZNF460, ATRX, ANKRD13C-DT, MAML3, TPD52L3, GDPD1, SPCS1, CYP39A1, NELFA, GLRA4, NR4A1, MRPL34, SDR9C7, FASTKD3, TRABD, PPP1R2, CPSF4L, OSTF1,
BLOC1S6, C1S, CHDH, RALGDS, NAP1L4, FARS2, RGS16, ACBD3, SERTAD3, CENPC, IRS4, OGFOD3, NSMCE2, ATP4A, ZNF783, TMEM164, EXD2, DSTYK, UBTD2, RAPGEFL1, CASD1, POLR3B, SHISA4, DCUN1D1, TAPT1,
ZFR, GLOD5, FDXR, TRIM48, PDIA2, CD93, PPP2R5C, CFAP36, LRRC27, TAPBPL, RAI1, CKMT1B, PAPSS2, MOCS1, FGG, SEC11A, PIK3R2, RPS6KA6, DHX37, GPR39, DHTKD1, HAND2, ST3GAL3, PEAK1, CYP4F31P,
BBS4, ZNF517, CPA3, CLTC, VNN2, SLC39A5, OSBPL6, SLC17A4, SNAPC5, RAB30, ICAM2, APBA1, ATP6V1G2, TNS3, EYA2, ELAPOR1, DTD2, SPATA33, PDIA5, LDAF1, ZNF431, TAGLN3, INCENP, PRKN, TMEM150C,
ALDH3A2, INF2, ZNF415, SERPINC1, MAP4K2, AEN, HLA-E, CAMK2D, CEP170, SMYD3, NUMA1, RUNX1, PRKX, SPAM1, HMCES, TRPM8, DAZAP2, FAM78A, TRIM69, DZANK1, COL15A1, OAZ3, PODXL2, THRB, DIS3,
CDC6, IL2RG, NIPSNAP2, NTF4, KRT79, DDX39B, RTF1, GABRA6, TEFM, KDM8, SLC1A3, ARMH1, SNAPC3, ANO7, MACIR, DDX21, LMAN1, C1QTNF1, ELOA3P, SCIN, PKP4, COX6A1, POTEE, PTGR3, NRAS,
CNP, ACE2, CCNJ, FOXK1, TACR2, SUCLA2, KLK13, EEFSEC, AVIL, CLDND1, GPNMB, SLC2A10, LGR6, SLC71A3P, PFDN4, H2AC20, TRIM42, NUP155, GCN1, INTS13, ICOSLG, LMAN1L, CTAGE8, NIPAL4, SRR,
TRIB2, PBX3, NRM, TMEM80, GSTZ1, HAUS2, KYAT3, CSNK1G2, CDKN2D, CGN, HINT2, TINF2, FBLN1, MRPL24, SCARB1, COX4I2, ZFPM2, MPRIP, ZWINT, PDZK1, ISOC2, ANKRD55, TPMT, UNK, IFRD2,
BAG2, SH2D7, ACSBG2, MGARP, SLC36A4, TSPAN14, NHS, DNPEP, TNNT2, ANXA13, AP3B1, CSNK1A1L, ZNF618, KIF25, SYF2, TMUB1, CPVL, POU2AF1, CELF1, GRTP1, DEF8, MS4A1, DNM3, RHOQ, CFAP410,
RPUSD1, MGAT1, TUSC3, CCL23, FGL2, DPT, P4HA3, CCDC74A, HFM1, PXDNL, METTL9, RACK1, RNF175, NFE2L3, GJB5, UNC5CL, SAMD8, RABL6, USP28, ZNF235, COX17, CPNE4, CNIH2, TCF21, MB,
MAT2A, LRRCC1, ZNF841, CEBPE, EDA, MAP2K5, RPE65, PRIMA1, IRX4, PAQR7, UCP1, GP2, CSF1, VCF1, POLR3C, MDM4, ZC3H15, STMN4, ARFGAP1, ARSK, GALNT6, KANSL1L, DUSP15, SLC35H1, CTAGE4,
AGAP1, ADM, FKBP5, JPH3, CRIP3, PDE7A, TOM1, CALML3, TRMT10B, HSBP1, SYNPO, UNC5B, PADI1, ADRA1A, CEMIP, BORCS5, GOLGA8R, CCNB1, CHCHD4, P4HB, WIPF1, ETV1, NHSL3, SCYL1, EFNB2,
SMIM7, GBP2, RBBP8, FILIP1L, DGAT2, MFAP3, RCAN1, DUOXA1, CCNB2, CACNA2D2, RBM4B, DUS4L, TACR1, TMEM259, DDX43, UBE3B, MRE11, TRA2A, ZSCAN32, ATP7B, SRFBP1, VSTM4, PRAC1, TCEA1, CLEC7A,
UBL4A, TREML2, GPR161, SEC13, SMARCAD1, TRIO, PDE4A, LSM10, AOC1, EIF2D, TGFB2, LYRM9, PXT1, PATE1, ZNF716, WNT2B, MAGIX, ZNF831, TESC, MRPS35, GPR150, CUEDC1, SOX13, OR10R2, COP1,
AFG2A, SLC4A4, LUZP1, HYPK, JADE3, ADGRF5, SNRPB, RHBDD3, SNX31, MON1A, POLE3, ST14, PAIP2B, PRKACB, PHRF1, ANO4, KPNA5, POGLUT1, AC026703, H4C11, SCAF4, YWHAE, WDR5B, SPOCK3, ZKSCAN7,
ARHGAP36, C22orf39, PDPK1, COL1A1, SRGN, GNGT1, ISCU, STRN3, TYROBP, NEGR1, GLIPR2, TMED6, NGDN, EPRS1, CACNB1, VPS26B, MYOF, EYA4, FNDC3B, RAB40A, ESPL1, SKAP2, SPANXD, C1QL3, FAM3A,
CCL3L1, CEP164, ZNF28, KIAA1614, PNPO, ZNF630, UTS2B, NCR3LG1, XRN1, SAMD14, TBX15, PAK4, SPAST, STARD3, MAGOHB, RCL1, ENG, TMC8, VSTM2A, SKA1, DNTTIP2, TRIOBP, CYFIP2, CUL9, ERF,
RPA3, PNRC1, PLCD4, DLK1, ACSBG1, NUP98, POF1B, A-575C2, LRRC75B, TMEM192, STK39, SPAG17, PHLPP2, FEZ2, LMOD2, RAMP2, TDP2, HDAC5, RPL18, DCTN1, ADI1, DRD1, YTHDF2, TAF7, NRXN3,
CORO1A, ABCB8, ATG14, PIGA, LOC100996643, ATG9A, ADAMTS2, ZSCAN25, EIF2AK2, CNTD1, HNRNPU, MBNL3, NFKBIZ, MRPL2, ZBTB37, HSPA1B, RPS4Y2, AMZ2, NXPH1, TMPRSS3, WRNIP1, UBE3D, IFITM3, RTP3, ALPK2,
LRRC47, PXMP4, ECT2, DDX47, LRP4, CFAP58, BMX, SMOC1, NFATC4, WHAMM, NSD1, KBTBD2, ERC1, LRIG3, SSPN, KCNA4, VAV1, PRDM11, RNH1, LGALS12, POMP, LOH12CR2, CACNG1, TMC3, TMEM223,
C1orf52, CLUL1, KLHL34, TSPAN33, PRRT3, AGTRAP, TDRD7, GRIN1, CYP1B1, SYNE1, MYO1B, C8orf48, HLA-C, RNF6, GPR34, ZNF750, CLK2, KANK3, SP140L, ATOH7, LINC01620, HEATR4, COL5A2, ZNF610, BTF3L4,
CYP24A1, DBNDD1, AZIN2, INSIG1, CCDC102A, GSTT2B, UBFD1, ECT2L, HPCA, OSBPL1A, AADAT, SETD4, PNMT, ARL2, HLA-DRA, GPX2, NCBP3, GNPAT, C10orf71, ST3GAL1, CHURC1-FNTB, RETSAT, TIMM8A, SERPINF1, ZNF280C,
NANOS1, DNAJC10, SFTPA2, NDUFS1, SPRED1, PTAR1, ACO2, GRAMD1B, SAXO4, SH2D5, CNIH4, MKLN1, MAPKAPK5, KRT33A, WDR33, KRT13, SMDT1, ACACB, KLHL38, SFXN2, UMODL1, RNF19B, ERI1, MOCS2, PHF3,
GCC2, ALYREF, KM-PA-2, TRMO, LMAN2L, CMTM5, KLHL27, CCDC85C, HYOU1, IRF8, SERPINB9, GINS4, LRP6, DCAF16, CCN5, DCBLD2, KIAA0825, PRDM14, CAPSL, CAV3, PCGF3, SHANK1, TUBA1A, CAD, SSBP4,
PATE4, C11orf71, VMP1, SETDB1, RAB10, IL25, TBC1D19, GPC5, LENG8, DENND1C, NEU4, CDC42EP4, EFNB3, CTSS, NAA25, PACSIN3, TIGD3, HECW1, KAZN, ZNF821, ROMO1, HNRNPH1, SHLD2, B3GNT8, SPINK1,
RPS5, PDAP1, FKBP15, ESD, GSK3B, NINJ2, CRISPLD2, EHBP1, PDE6D, CNFN, RCOR2, IDE, FLRT1, SYT16, TXNDC11, TRAPPC3, KIAA1755, FYN, SLFN13, IER2, PHLDB2, IGF2, HLF, CA13, ARMH3,
CNPPD1, TCF20, TMIGD1, HSPA13, GBF1, C9orf72, JAKMIP2, IL20RA, RIC8B, CDK19, TMEM44, BEND4, ZNF540, ZIM3, ATAD3C, GPR31, SPTBN2, TRMT11, GLB1L2, VANGL1, LRRC18, ARL6IP1, AIG1, SP3, SLC38A12,
TTC9B, ZNF534, ANKRD7, ERI2, EWSR1, LCN10, MAP3K13, MAPKBP1, C10orf67, TRIP4, TRMT10A, IDH3G, CLPS, UGT8, NUFIP1, H3C11, NR1H2, RPS13, HSD17B14, TLX2, C1QB, PRUNE1, ZNF805, RSPO2, CD8B,
HSPB3, CD8A, ZNF584, ARL4A, PRSS12, AZI2, TIA1, IREB2, FARSB, SLBP, GPRASP3, TDRD5, CCDC18, TNFAIP6, NAB2, SLC7A7, CLDN9, ERLEC1, FZD7, H4C5, OR1M1, FXR1, CEP290, HNRNPH3, HSPB7,
CHRNA7, TSPYL4, UIMC1, SRPK3, OR2A4, HSD17B7, MAP3K5, MRPL13, NOL11, TTLL4, LRRC25, KHDRBS3, GALNT8, FOXQ1, UFSP2, SLC25A26, C2orf80, ZFP91, RRP7A, FGFR2, DPF2, CHGA, FOXM1, UBAP2, DTNBP1,
FEM1B, RAD50, YQ037, UQCRQ, CRYBG3, PPID, MAP4K1, NRF1, SF1, TOMM70, BUB1B, GNG7, CBR4, TSKU, NKIRAS1, ERBB4, POLR3GL, SNAI2, WDR37, CIB4, LAS1L, MEGF6, TMEM79, VCF2, MTCL2,
CPNE2, NOMO3, SLC44A4, BRAF, CAMLG, NEK3, TRIM72, INTS5, PHIP, ZNF730, RHOT1, ZCCHC17, SCGB1A1, SGSM3, CCDC22, SLC66A1, TTC24, TNFRSF10B, NLGN4Y, CDK5, FHL1, S100P, FAR2, CAMK2G, HRH1,
HABP2, TMSB4X, ARF1, ANXA5, EPB41, ADAM29, MYOM3, CYB5R2, F11R, LRP2BP, SIRT6, PPARGC1B, CHCHD7, MYO5A, FSIP1, CFH, YAF2, CCDC62, CMTM4, CCNE2, FAT3, MMD, RNF7, PECR, MPC2,
TOP1MT, NTN4, TLE3, HSD17B2, ITGA8, N4BP1, HELQ, GIMAP7, CALM1, ROPN1B, BACH2, FSAF1, KCNJ2, WDPCP, STPG4, APMAP, YBX2, RNASE1, SAMD12, HSPB2, RBP7, GNPNAT1, UBTD1, PGD, SEC61A2,
ASPSCR1, MBD1, TRIM37, DYRK2, CRYZ, RAB4A, DENND4A, BCL7B, SOST, METTL25B, NSMCE4A, LAMTOR2, PLGLB2, BLVRA, CYYR1, FTSJ3, HTR7, ZNF485, RAB15, KLHL3, FLVCR1, ZBTB11, BDP1, WWTR1, PARP3,
ZAP70, DHRS9, E7EP86, SLC6A16, LSM3, C8B, GDF6, BRD9, KRT78, ACOT1, IFT46, ATAD3B, SYNJ2, MAD1L1, VRK3, PABIR1, ZNF45, BGN, RBFOX1, EGFLAM, BICDL2, MTERF4, ARRDC1, IRGQ, DISP2,
GLYR1, CCNB3, ANO5, MCEE, C11orf96, UVRAG, TMEM33, TRMT1L, H2AC4, CYREN, GCM1, GATAD2B, STK32A, DEFA3, GEMIN7, USP9X, HIVEP2, ESPNL, RPL12, KLHDC3, GLRB, LZTS3, RWDD4, INAVA, GLT8D1,
MAP2K6, IL18, NRIP3, DHX8, ZNF181, AKR1C1, RPP25L, LMLN, XKR4, EVC2, TMEM222, MMGT1, CDCA5, LSM2, ZMAT5, INHA, TIGD1L2, RASSF4, ILF2, SLC24A3, SREBF1, MBOAT1, A8MW02, ACTR3C, MPO,
OFD1, NGB, ACTL6B, NSA2, MKKS, ACER3, RPN2, HOXD11, MED16, KLF10, CIART, ARL6IP5, KCTD3, PASK, SLC15A2, VIRMA, ZDHHC18, PEX16, NEUROG2, COL16A1, DPYSL4, TMEM52, OTX2, LTC4S, RAB9A,
LIN7B, ACTR10, MTERF3, ARSF, HIGD1A, PPFIA1, ZNF519, CNPY4, APOL1, YK019, SENP6, TMEM204, NAA80, ETFBKMT, DDX3X, TXLNA, SLC5A6, NBEA, TAGLN, GSTA2, EFR3A, TAFA2, PXYLP1, PCLAF, SHPK,
MEOX2, GPR160, ZNF396, SIMC1, ATP6V0E1, CELSR1, RARS2, EGR4, THAP7, ABHD16B, POPDC2, NOSTRIN, LRRC10B, TRIM71, NUDT15, FAM21D, MGMT, ALPK3, KLK2, FGD5, PCDHB5, LRP5, MRPS25, PAG1, LIMA1,
TMEM117, NOX1, SYNC, TRPM7, RPLP2, TOR3A, POLK, LRRTM3, MTMR7, SRD5A3, LRRC9, CDADC1, GDAP1, RPS6KC1, SRI, TMEFF2, FIP1L1, KCNS2, MRPL44, WIPI2, GPR158, TTF2, OR51J1, ARHGEF7, ASB7,
RCN3, TMPRSS13, ZNF814, WDR43, COMMD3, PCDHB1, RBM12B-AS1, ECHDC3, ASPRV1, GRM3, TNR, A0A096LP93, IQCE, PEX13, TTYH2, SMURF1, NCAPH, TTC13, ZNF677, TTI2, RAD23A, SUGP1, BCOR, MID1IP1, GNG4,
GIMAP1, ARL2BP, UNC119, SMCHD1, CHD1L, MFAP5, TRADD, CCDC6, PRORP, ZNF891, ZNF48, PLXNA3, ZNF268, GLT6D1, MSL1, EPS8L2, SIRPB1, PIGS, WDR44, SELENOT, FLG2, H2BW2, LRCH4, ARHGEF37, TRMT6,
LGR5, CCDC14, ZNF823, UBE2O, PTGFRN, CDV3, LSM11, MMP23B, LIPN, MYO9B, ELL3, CCRL2, KIAA1328, DDX54, DPY19L4, OPA1, ZNF335, USP7, CLCN3, RNF130, RPL32, TK1, BLOC1S4, CAPN3, ATXN1L,
ZEB2, TANK, AGBL3, MIMS2, LRRC40, NUP188, IQCF1, CA12, HIPK1, PLRG1, CFAP53, OR4X2, PML, CKAP2L, INHBA, FZD8, USF3, TNXB, POLB, LARGE1, H2AC14, LAMB1, EYA1, CDPF1, MRI1,
GOLGA8A, CEACAM8, SLC9A5, NID1, DVL1, EPHX1, ROPN1, FAAH, MELK, ACAD8, FBXW8, MXD1, TAS1R3, MCCC2, GCSAM, UBE2J1, SPDYE1, EFCAB7, CD81, NDUFB11, RAB5B, OCA2, CACNG4, MYO6, LRIG1,
SLC25A21, ZNF362, SMIM8, MINDY3, TCTN3, KRTAP27-1, B3GALT5-AS1, FAM110C, PROX2, CFAP65, NEURL1, TMEM170A, CLDN5, LHX5, ACD, KCNK16, TPX2, MAL, SLC67A1, TMEM244, MRPS18C, KCTD18, KLHL40, VAV3, CUL1,
EMID1, PCNX1, STAT5A, SYVN1, DBNL, CARNMT1, B1H0U8, C1QA, MAN1B1, SRPK1, LCP1, MRPL51, SLC19A1, COMMD10, TBX19, BMPR1B, RPL14, PIP4P2, METTL21A, PSMA4, ANKIB1, TBC1D26, ZCCHC7, MED24, DDC,
ZNF98, KIFBP, ARMC2, INO80D, ARGLU1, PCYOX1, MMP9, WDR5, CCNG2, NAALADL1, ASB18, IL36R, ATAD2, TSNAX, SCN9A, SOWAHA, FASTKD2, SLC25A38, AEBP2, OSTM1, GPR101, HGSNAT, TACC1, CEP83, LRRC14,
CACNA1G, TRAPPC9, DPH6, GYPC, E9PAM4, NFYA, ARMC10, CHMP2B, CCDC8, EVI2A, ICA1, SGTB, C8orf58, RET, E2F6, IGFBP5, RIDA, DHRSX, MAMDC2, BMP3, EPB41L2, CRYM, FAM149A, SIRT2, NCS1,
ATPSCKMT, FOXJ3, RELL2, DNAAF1, SLIT2, SH3TC1, RBMXL3, CD9, LUC7L, LINC02902, ZNF155, ARMCX5, DDX4, ZNF571, ROCK1, RHOD, PLPPR2, RCAN2, TNFRSF10A, CITED1, ADAMTS3, ANKRD30A, MYCBP, NPY4R, SALL2
